Gene set: calcium-mediated signaling (GO:0019722)
Species: Caenorhabditis elegans
Database: WormEnrichr library GO Biological Process AutoRIF
Set type: genes linked to the term through PubMed papers that mention both

Genes (66):
- rcan-1 (Calcipressin-like protein)
- unc-77 (Sodium leak channel NALCN)
- crh-1 (CREB homolog crh-1)
- tax-4 (Cyclic nucleotide-gated channel)
- bkip-1 (BK channel Interacting Protein)
- rab-3 (Ras-related protein Rab-3)
- unc-55 (Nuclear hormone receptor unc-55)
- apx-1 (Anterior pharynx in excess protein 1;Delta-like protein;EGF-like domain-containing protein)
- kynu-1 (Kynureninase)
- inx-19 (Innexin-19)
- lag-2 (Protein lag-2)
- dop-3 (Dopamine receptor 3)
- daf-28 (uncharacterized protein)
- osm-9 (Ion transport domain-containing protein)
- daf-16 (Forkhead box protein O)
- sel-12 (Presenilin sel-12)
- unc-68 (Ryanodine receptor)
- ipp-5 (inositol-polyphosphate 5-phosphatase;putative type I inositol 1,4,5-trisphosphate 5-phosphatase)
- cmk-1 (Calcium/calmodulin-dependent protein kinase type 1)
- grk-2 (G protein-coupled receptor kinase 2)
- tyra-3 (G-protein coupled receptors family 1 profile domain-containing protein)
- tsp-3 (Tetraspanin)
- gpa-3 (Guanine nucleotide-binding protein alpha-3 subunit)
- cal-1 (Calmodulin-like protein;EF-hand domain-containing protein)
- pifk-1B (Phosphatidylinositol 4-kinase beta)
- unc-2 (Voltage-dependent calcium channel type A subunit alpha-1)
- skn-1 (BZIP domain-containing protein;Protein skinhead-1)
- casy-1 (Calsyntenin C-terminal domain-containing protein;Secreted calsyntenin-1)
- ckk-1 (Calcium/calmodulin-dependent protein kinase kinase)
- lrr-1 (PIF1/LRR1 pleckstrin homology domain-containing protein)
- unc-8 (Degenerin unc-8)
- kin-29 (Serine/threonine-protein kinase kin-29)
- ets-4 (Transcription factor ets-4)
- F46C5.9 (WD_REPEATS_REGION domain-containing protein)
- cav-1 (Caveolin;Caveolin-1)
- eat-4 (Major facilitator superfamily (MFS) profile domain-containing protein;putative vesicular glutamate transporter eat-4)
- unc-36 (Voltage-dependent calcium channel unc-36)
- cav-2 (Caveolin-2)
- egl-30 (Guanine nucleotide-binding protein subunit alpha)
- str-2 (Serpentine receptor class r-10)
- egl-8 (1-phosphatidylinositol 4,5-bisphosphate phosphodiesterase;1-phosphatidylinositol 4,5-bisphosphate phosphodiesterase beta egl-8;Phosphoinositide phospholipase C)
- glr-5 (GLutamate Receptor family (AMPA))
- lin-12 (lin-12/Notch intracellular domain)
- alfa-1 (ALS/FTD Associated gene homolog)
- glr-1 (Glutamate receptor 1)
- kgb-1 (GLH-binding kinase 1)
- ser-2 (G-protein coupled receptors family 1 profile domain-containing protein;Tyramine receptor Ser-2)
- tax-6 (Serine/threonine-protein phosphatase 2B catalytic subunit)
- nlp-3 (Neuropeptide-Like Protein)
- svh-2 (Tyrosine-protein kinase receptor svh-2)
- egl-19 (Voltage-dependent L-type calcium channel subunit alpha)
- ocr-2 (Ion transport domain-containing protein)
- pdr-1 (E3 ubiquitin-protein ligase parkin;RBR-type E3 ubiquitin transferase;Ubiquitin-like domain-containing protein)
- daf-7 (Dauer larva development regulatory growth factor daf-7)
- iglr-1 (Ig-like domain-containing protein)
- warf-1 (ADP-ribosylation factor 1-like 1)
- ins-1 (Insulin-like peptide INSL5)
- ric-3 (Resistance to inhibitors of cholinesterase protein 3)
- daf-2 (Insulin-like receptor subunit beta;Protein kinase domain-containing protein;receptor protein-tyrosine kinase)
- slo-2 (RCK N-terminal domain-containing protein)
- nca-2 (Ion transport domain-containing protein)
- sax-1 (Serine/threonine-protein kinase sax-1)
- gsp-4 (Serine/threonine-protein phosphatase PP1-delta)
- clhm-1 (Calcium homeostasis modulator protein)
- kin-10 (Casein kinase II subunit beta)
- npr-1 (Neuropeptide receptor npr-1)
